# dorsal closure

Organism: Drosophila melanogaster
Source: Gene Ontology annotations
Aspect: biological process
Evidence codes: IEP expression pattern; IGI genetic interaction; IMP mutant phenotype; NAS non-traceable author statement; TAS traceable author statement

The process during Drosophila embryogenesis whereby the ectodermal cells of the lateral epithelium stretch in a coordinated fashion to internalize the amnioserosa cells and close the embryo dorsally.

Genes annotated directly (101):
- Abl (Abl tyrosine kinase): involved in, IMP PMID:11756472
- Ack (Activated Cdc42 kinase): involved in, IMP PMID:11997505
- alph (alphabet): involved in, IGI with slpr PMID:19064708
- aop (anterior open): involved in, TAS PMID:10449347; TAS PMID:12147138
- arm (armadillo): involved in, IGI with ena PMID:11756472; IMP PMID:12551951
- bsk (basket): involved in, IMP PMID:8946916; IGI with Jra PMID:9224720
- Btk (Bruton tyrosine kinase): involved in, TAS PMID:12147138
- cbt (cabut): involved in, IMP PMID:16198331
- Cdc42 (Cell division cycle 42): involved in, TAS PMID:10449347; IMP PMID:11997505; TAS PMID:12147138; IMP PMID:8946916
- chic (chickadee): involved in, TAS PMID:12147138; TAS PMID:12231351
- Cka (Connector of kinase to AP-1): involved in, IMP PMID:11865058
- cno (canoe): involved in, IMP PMID:14504224; IGI with PDZ-GEF, zip PMID:17846121
- Col4a1 (Collagen type IV alpha 1): involved in, TAS PMID:10449347
- cora (coracle): involved in, TAS PMID:10449347; IMP PMID:19000835
- crb (crumbs): involved in, IMP PMID:26544546
- cv-c (crossveinless c): involved in, IMP PMID:15843408
- Dab (Disabled): involved in, IMP PMID:20940230
- dib (disembodied): involved in, IMP PMID:10976044
- dlg1 (discs large 1): involved in, TAS PMID:10449347
- Dok (Downstream of kinase): involved in, IMP PMID:16339186
- dpp (decapentaplegic): involved in, IGI with bsk PMID:9224720
- dsh (dishevelled): involved in, IMP PMID:12447392
- ed (echinoid): involved in, IMP PMID:16854971; IMP PMID:21263031
- Egfr (Epidermal growth factor receptor): involved in, IMP PMID:23579691; IMP PMID:28628612; IMP PMID:9927461
- emc (extra macrochaetae): involved in, IMP PMID:12471442
- ena (enabled): involved in, IGI with arm PMID:11756472
- FER (FER tyrosine kinase): involved in, IGI with Src42A PMID:16831834
- gbb (glass bottom boat): involved in, TAS PMID:12147138
- Ggamma1 (G protein gamma subunit 1): involved in, IMP PMID:19000835
- Hakai (hakai): involved in, IMP PMID:19682089
- hep (hemipterous): involved in, IMP PMID:12447392; IMP PMID:19427848; IMP PMID:20530545
- Inx3 (Innexin 3): involved in, IMP PMID:23894431
- jar (jaguar): involved in, IEP PMID:1429838; IMP PMID:15454264
- Jra (Jun-related antigen): involved in, IGI with bsk PMID:9224720; IMP PMID:9224720
- jumu (jumeau): involved in, TAS PMID:12147138
- kay (kayak): involved in, IMP PMID:18547166
- l(2)gl (lethal (2) giant larvae): involved in, TAS PMID:10449347; TAS PMID:12147138
- Lkb1 (Lkb1 kinase): involved in, IMP PMID:16273080
- lncRNA:acal (long non-coding RNA:acal): involved in, IMP PMID:25710168
- lwr (lesswright): involved in, IMP PMID:18794353
- mbc (myoblast city): involved in, IMP PMID:9245788
- Mbs (Myosin binding subunit): involved in, IMP PMID:11874917; IMP PMID:12505998
- Mcr (Macroglobulin complement-related): involved in, IMP PMID:14668390
- mmy (mummy): involved in, IMP PMID:16793242
- msn (misshapen): involved in, IMP PMID:15596544; IMP PMID:16794032; IGI with bsk PMID:9694801; IGI with hep PMID:9694801; 1 more
- Mtl (Mig-2-like): involved in, IMP PMID:15936337
- Myo10A (Myosin 10A): involved in, IMP PMID:18045836
- mys (myospheroid): involved in, IMP PMID:21089076; IMP PMID:9409675
- N (Notch): involved in, TAS PMID:12147138
- Nmt (N-myristoyl transferase): involved in, TAS PMID:12147138
- Npc1b (Niemann-Pick type C-1b): involved in, IMP PMID:2499511
- Nrx-IV (Neurexin IV): involved in, IMP PMID:12782681
- Pak (p21-activated kinase): involved in, IMP PMID:15581872
- pcm (pacman): involved in, IMP PMID:18547166
- PDZ-GEF (PDZ domain-containing guanine nucleotide exchange factor): involved in, IGI with Rap1, cno, zip PMID:17846121; IMP PMID:17846121
- peb (pebbled): involved in, IMP PMID:11509232
- Pkn (Protein kinase N): involved in, IMP PMID:10323867; TAS PMID:12147138
- POSH (Plenty of SH3s): involved in, IMP PMID:20933214
- prg (piragua): involved in, IMP PMID:28011160
- puc (puckered): involved in, IMP PMID:8049480
- put (punt): involved in, IMP PMID:17119021; IMP PMID:7697720; IMP PMID:9224720
- Pvf1 (PDGF- and VEGF-related factor 1): involved in, IMP PMID:15602694
- Pvr (PDGF- and VEGF-receptor related): involved in, IMP PMID:15602694; IMP PMID:26293306
- pyd (polychaetoid): involved in, IMP PMID:21508316
- Rab11 (Rab11): involved in, IMP PMID:19039786
- Rab30 (Rab30): involved in, IMP PMID:19427848
- Rac1 (Rac1): involved in, IMP PMID:10323867; IMP PMID:15843408; IMP PMID:15936337
- Rac2 (Rac2): involved in, IMP PMID:15843408; IMP PMID:15936337
- Rap1 (Rap1 GTPase): involved in, IMP PMID:14504224; IGI with PDZ-GEF PMID:17846121
- Ras85D (Ras oncogene at 85D): involved in, IMP PMID:28628612
- raw (raw): involved in, IMP PMID:25710168; IMP PMID:9806782; IMP PMID:9927461
- rho (rhomboid): involved in, IMP PMID:28628612
- Rho1 (Rho1): involved in, IMP PMID:10323867; IMP PMID:12070092
- rib (ribbon): involved in, TAS PMID:10449347; TAS PMID:12147138; NAS PMID:12742168; IMP PMID:9806782
- Rok (Rho kinase): involved in, TAS PMID:12147138
- sad (shadow): involved in, IMP PMID:12676319
- scaf (scarface): involved in, IMP PMID:20379222; IMP PMID:20530545
- scb (scab): involved in, IMP PMID:16516189; IMP PMID:17034783; IMP PMID:9409675
- scrib (scribble): involved in, TAS PMID:12147138; IMP PMID:15611336
- Sec61alpha (Sec61 alpha subunit): involved in, IMP PMID:14668390; IMP PMID:20112345
- Shark (SH2 ankyrin repeat kinase): involved in, TAS PMID:12147138
- shd (shade): involved in, IMP PMID:12676319; IMP PMID:14610274
- shn (schnurri): involved in, IMP PMID:11290303
- shot (short stop): involved in, IMP PMID:28062848
- sinu (sinuous): involved in, IMP PMID:19000835
- slpr (slipper): involved in, IMP PMID:11825878; TAS PMID:12147138; TAS PMID:12231351; IMP PMID:16888342; 1 more
- spi (spitz): involved in, IMP PMID:28628612
- spo (spook): involved in, IMP PMID:12676319; IMP PMID:16949568
- Src42A (Src oncogene at 42A): involved in, IGI with bsk PMID:10634792; IGI with hep PMID:10634792; IGI with Src64B PMID:10634792; IMP PMID:10634792; 2 more
- srp (serpent): involved in, TAS PMID:12147138
- stck (steamer duck): involved in, IMP PMID:15596544
- step (steppke): involved in, IMP PMID:28736167
- Tak1 (TGF-beta activated kinase 1): involved in, IMP PMID:10757786
- tkv (thickveins): involved in, IMP PMID:7720555; IMP PMID:9224720
- Traf4 (TNF-receptor-associated factor 4): involved in, TAS PMID:10449347
- Traf6 (TNF-receptor-associated factor 6): involved in, TAS PMID:10449347
- tup (tailup): involved in, IMP PMID:16259974
- Vav (Vav guanine nucleotide exchange factor): involved in, IMP PMID:15950967
- wg (wingless): involved in, IMP PMID:12447392
- yrt (yurt): involved in, IMP PMID:12070613
- zip (zipper): involved in, IMP PMID:16360683; IGI with cno, PDZ-GEF PMID:17846121; IMP PMID:8946916

Further genes annotated to more specific terms (4):
- Rab5 (Rab5)
- Ack-like (Activated Cdc42 kinase-like)
- alpha-Cat (alpha Catenin)
- Sac1 (Sac1 phosphatase)

Identifier: GO:0007391
Parent terms: is a morphogenesis of embryonic epithelium; part of embryonic development via the syncytial blastoderm
Child terms with annotated genes: initiation of dorsal closure (11); dorsal closure, spreading of leading edge cells (9); suture of dorsal opening (1); dorsal closure, amnioserosa morphology change (11)
